tarsus
Mus musculus, Alliance of Genome Resources curated wild-type expression

Identifier: EMAPA:19133
Parent terms: part of foot
Child terms with annotated genes: tarsus rest of mesenchyme (5); tarsal bone (11)
Aspect: anatomical structure

Genes expressed here (58):
- Lypd1 (Ly6/Plaur domain containing 1): (TS23, RNA in situ) PMID:21267068
- Hip1r (huntingtin interacting protein 1 related): (TS23, RNA in situ) PMID:21267068
- Wwp2 (WW domain containing E3 ubiquitin protein ligase 2): (TS23, RNA in situ) PMID:21267068
- Tgfbi (transforming growth factor, beta induced): (TS23, RNA in situ) PMID:21267068
- Crispld1 (cysteine-rich secretory protein LCCL domain containing 1): (TS23, RNA in situ) PMID:21267068
- Slc26a7 (solute carrier family 26, member 7): (TS23, RNA in situ) PMID:21267068
- Zfp469 (zinc finger protein 469): (TS23, RNA in situ) PMID:21267068
- Itga10 (integrin, alpha 10): (TS23, RNA in situ) PMID:21267068
- Fgfrl1 (fibroblast growth factor receptor-like 1): (TS23, RNA in situ) PMID:21267068
- Sorbs2 (sorbin and SH3 domain containing 2): (TS23, RNA in situ) PMID:21267068
- Acot6 (acyl-CoA thioesterase 6): (TS23, RNA in situ) PMID:21267068
- Tagln2 (transgelin 2): (TS26, RNA in situ) PMID:12049783
- Ttn (titin): (TS23, RNA in situ) PMID:21267068
- Stard3nl (STARD3 N-terminal like): (TS23, RNA in situ) PMID:21267068
- Fibin (fin bud initiation factor homolog (zebrafish)): (TS23, RNA in situ) PMID:21267068
- Nans (N-acetylneuraminic acid synthase (sialic acid synthase)): (TS23, RNA in situ) PMID:21267068
- Cdh13 (cadherin 13): (TS23, RNA in situ) PMID:21267068
- Chrdl1 (chordin-like 1): (TS23, RNA in situ) PMID:11401399
- Nexmif (neurite extension and migration factor): (TS23, RNA in situ) PMID:21267068
- Trpv4 (transient receptor potential cation channel, subfamily V, member 4): (TS23, RNA in situ) PMID:21267068
- Spmip6 (sperm microtubule inner protein 6): (TS23, RNA in situ) PMID:21267068
- Nedd4 (neural precursor cell expressed, developmentally down-regulated 4): (TS23, RNA in situ) PMID:10842081
- Mn1 (Mn1 proto-oncogene, transcriptional regulator): (TS23, RNA in situ) PMID:21267068
- Rab11fip4 (RAB11 family interacting protein 4 (class II)): (TS23, RNA in situ) PMID:21267068
- Klk7 (kallikrein related-peptidase 7 (chymotryptic, stratum corneum)): (TS23, RNA in situ) PMID:21267068
- Kcnmb1 (potassium large conductance calcium-activated channel, subfamily M, beta member 1): (TS23, RNA in situ) PMID:21267068
- Pcdhb10 (protocadherin beta 10): (TS23, RNA in situ) PMID:21267068
- Sdc4 (syndecan 4): (TS23, RNA in situ) PMID:21267068
- Adam32 (a disintegrin and metallopeptidase domain 32): (TS23, RNA in situ) PMID:21267068
- Crygd (crystallin, gamma D): (TS23, RNA in situ) PMID:21267068
- Elk3 (ETS transcription factor ELK3): (TS24, RNA in situ) PMID:11287193
- Arx (aristaless related homeobox): (TS23, RNA in situ) PMID:21267068
- Col19a1 (collagen, type XIX, alpha 1): (TS23, RNA in situ) PMID:21267068
- Sox9 (SRY (sex determining region Y)-box 9): (TS23, RNA in situ) PMID:9119111
- Mettl22 (methyltransferase 22, Kin17 lysine): (TS23, RNA in situ) PMID:21267068
- Fsd2 (fibronectin type III and SPRY domain containing 2): (TS23, RNA in situ) PMID:21267068
- Fzd9 (frizzled class receptor 9): (TS23, RNA in situ) PMID:21267068
- Bmp5 (bone morphogenetic protein 5): (TS23, RNA in situ) PMID:21267068; (TS23, RNA in situ) PMID:7490098
- Cpm (carboxypeptidase M): (TS23, RNA in situ) PMID:21267068
- Robo1 (roundabout guidance receptor 1): (TS23, RNA in situ) PMID:21267068
- Smo (smoothened, frizzled class receptor): (TS24, RNA in situ) PMID:10208865
- Wscd2 (WSC domain containing 2): (TS23, RNA in situ) PMID:21267068
- Gdf5 (growth differentiation factor 5): (TS23, RNA in situ) PMID:12606286
- Bmp7 (bone morphogenetic protein 7): (TS23, RNA in situ) PMID:7490098
- Col2a1 (collagen, type II, alpha 1): (TS25, RNA in situ) PMID:8405667; (TS25, RNA in situ) PMID:17720815; 2 more
- Cthrc1 (collagen triple helix repeat containing 1): (TS23, RNA in situ) PMID:21267068
- Mia (MIA SH3 domain containing): (TS23, RNA in situ) PMID:21267068
- Kcnmb4 (potassium large conductance calcium-activated channel, subfamily M, beta member 4): (TS23, RNA in situ) PMID:21267068
- Ift46 (intraflagellar transport 46): (TS25, RNA in situ) PMID:17720815
- 2310057M21Rik (RIKEN cDNA 2310057M21 gene): (TS23, RNA in situ) PMID:21267068
- Lmbrd2 (LMBR1 domain containing 2): (TS23, RNA in situ) PMID:21267068
- Col10a1 (collagen, type X, alpha 1): (TS25, RNA in situ) PMID:17720815
- Cd248 (CD248 antigen, endosialin): (TS23, RNA in situ) PMID:21267068
- Eme1 (essential meiotic structure-specific endonuclease 1): (TS23, RNA in situ) PMID:21267068
- Epha3 (Eph receptor A3): (TS23, RNA in situ) PMID:21267068
- Plcd1 (phospholipase C, delta 1): (TS23, RNA in situ) PMID:21267068
- Unc5a (unc-5 netrin receptor A): (TS23, RNA in situ) PMID:21267068
- Slc26a2 (solute carrier family 26 (sulfate transporter), member 2): (TS23, RNA in situ) PMID:21267068

Further genes annotated to more specific terms (12):
- Hspb2 (heat shock protein family B (small) member 2)
- Itgb1bp2 (integrin beta 1 binding protein 2)
- Hoxa11 (homeobox A11)
- Slc10a7 (solute carrier family 10 (sodium/bile acid cotransporter family), member 7)
- Krtap13-20 (keratin associated protein 13-20)
- Chrnb1 (cholinergic receptor nicotinic beta 1 subunit)
- Adamtsl2 (ADAMTS-like 2)
- Rspry1 (ring finger and SPRY domain containing 1)
- Chrd (chordin)
- Stc1 (stanniocalcin 1)
- Hspb3 (heat shock protein family B (small) member 3)
- Ptp4a1 (protein tyrosine phosphatase 4a1)
